Set: polyneuropathy
Species: Homo sapiens
Database: Harmonizome dataset HPO Gene-Disease Associations
Link: http://compbio.charite.de/hpoweb/showterm?id=HP:0001271
Set type: phenotype
Association: gene-phenotype associations by mapping disease genes to disease phenotypes
Measurement: association by data aggregation

Genes (40):
- HLA-B (major histocompatibility complex, class I, B)
- GCLC (glutamate-cysteine ligase catalytic subunit)
- GSN (gelsolin)
- SH3TC2 (SH3 domain and tetratricopeptide repeats 2)
- MYOT (myotilin)
- IL23R (interleukin 23 receptor)
- IL10 (interleukin 10)
- SLC25A19 (solute carrier family 25 member 19)
- APOA1 (apolipoprotein A1)
- PMM2 (phosphomannomutase 2)
- IL12RB2 (interleukin 12 receptor subunit beta 2)
- PEX11B (peroxisomal biogenesis factor 11 beta)
- AIFM1 (apoptosis inducing factor mitochondria associated 1)
- SETX (senataxin)
- DHH (desert hedgehog signaling molecule)
- CTLA4 (cytotoxic T-lymphocyte associated protein 4)
- STAT4 (signal transducer and activator of transcription 4)
- DGUOK (deoxyguanosine kinase)
- PEX12 (peroxisomal biogenesis factor 12)
- TTR (transthyretin)
- MYD88 (MYD88 innate immune signal transduction adaptor)
- PRTN3 (proteinase 3)
- C4A (complement C4A (Chido/Rodgers blood group))
- ABCD1 (ATP binding cassette subfamily D member 1)
- ATP7B (ATPase copper transporting beta)
- NOD2 (nucleotide binding oligomerization domain containing 2)
- HYCC1 (hyccin PI4KA lipid kinase complex subunit 1)
- ERCC6 (ERCC excision repair 6, chromatin remodeling factor)
- LDB3 (LIM domain binding 3)
- EDNRB (endothelin receptor type B)
- TLR4 (toll like receptor 4)
- SNAP29 (synaptosome associated protein 29)
- MEFV (MEFV innate immunity regulator, pyrin)
- SEPTIN9 (septin 9)
- ERCC8 (ERCC excision repair 8, CSA ubiquitin ligase complex subunit)
- HLA-DPB1 (major histocompatibility complex, class II, DP beta 1)
- FUCA1 (alpha-L-fucosidase 1)
- NLRP3 (NLR family pyrin domain containing 3)
- PSAP (prosaposin)
- PTPN22 (protein tyrosine phosphatase non-receptor type 22)
